Curated Gene Ontology annotations of one organism
Evidence codes: ISS sequence or structural similarity

mitochondrial inner membrane (cellular component, GO:0005743)
- MT-CYB (Cytochrome b): located in, ISS

Organism: Myotis emarginatus
